# Neuron, Hypothalamus-POA

Organism: Mus musculus
Source: CellMarker 2.0
Tissue: Hypothalamus-POA
Condition: normal

Marker genes (4):
- Esr1 (estrogen receptor 1 (alpha)): experiment (PMID 33647234)
- Esr2 (estrogen receptor 2 (beta)): experiment (PMID 33647234)
- Gper1 (G protein-coupled estrogen receptor 1): experiment (PMID 33647234)
- Pgr (progesterone receptor): experiment (PMID 33647234)

Cell Ontology: CL:0000540
Papers: Estrogen receptor alpha in the brain mediates tamoxifen-induced changes in physiology in mice. eLife 2021 (PMID 33647234)
